Gene set: conjunctivitis
Species: Homo sapiens
Database: Harmonizome dataset HPO Gene-Disease Associations
Description: Conjunctivitis is a conjunctival disease described as a inflammation of the conjunctiva, the outermost layer of the eye and the inner surface of the eyelids, which is most commonly due to an allergic reaction or an infection (usually viral, but sometimes bacterial. Fungal infections are rare and occur mainly in people who use corticosteroid eye drops for a long time or have eye injuries involving vegetable matter. Newborns are particularly susceptible to eye infections, which they acquire from organisms in the mother's birth canal (neonatal conjunctivitis. (Human Disease Ontology, DOID_6195)
Link: http://compbio.charite.de/hpoweb/showterm?id=HP:0000509
Set type: phenotype
Association: gene-phenotype associations by mapping disease genes to disease phenotypes
Measurement: association by data aggregation

Genes (44):
AIRE, BTD, BTK, C4A, CD19, CD79B, COL7A1, DDB2, DKC1, DRD5, ERCC2, ERCC6, FGFR2, FOXC2, GJB2, GJB6, HLA-B, ICOS, IGHM, IL10, IL12RB2, IL23R, LBR, LRBA, MBTPS2,
MEFV, NLRP3, NOD2, PLG, POLH, PSMB8, RAG1, RAG2, SAMD9, SAT1, STAT4, TLR4, TNFRSF13B, TNXB, TP63, UROS, USB1, XPA, XPC
